PMC10290283-biol-2022-0622-sm3.pdf-366-ZNF618 ZNF618
Homo sapiens, Enrichr library Rummagene transcription factors

Study: PMC10290283
Set type: gene sets mined from supplementary tables of open-access papers
Resource: https://rummagene.com/

Genes (45):
AGFG1, ATP1B1, ATXN3, BLCAP, BMPER, BRWD1, CRYAA, DEPDC5, ERCC8, ESR2, FBXW5, GRK1, ICE2, KAT8, MCM9, MUS81, NAPA, NRXN3, PSMC5, PTCD3, RMI1, SIX2, SLC2A2, SMU1, SNX6,
SSNA1, STMND1, TIMP3, TMA16, TMEM86B, TMEM89, TRAPPC1, XIRP1, ZNF117, ZNF490, ZNF595, ZNF654, ZNF708, ZNF716, ZNF718, ZNF726, ZNF728, ZNF732, ZNF90, ZSWIM1
